Transcription factor: His2B; His2B:CG17949; His2B:CG33868; His2B:CG33870; His2B:CG33872; His2B:CG33874; His2B:CG33876; His2B:CG33878; His2B:CG33880; His2B:CG33882; His2B:CG33884; His2B:CG33886; His2B:CG33888; His2B:CG33890; His2B:CG33892; His2B:CG33894; His2B:CG33896; His2B:CG33898; His2B:CG33900; His2B:CG33902; His2B:CG33904; His2B:CG33906; His2B:CG33908; His2B:CG33910
Species: Drosophila melanogaster
Database: TFLink, small-scale evidence

Targets (1):
- kni (knirps): inferred by curator [ORegAnno]; PMID 1480489, 26578589
